Gene list: mapping
Species: Homo sapiens
Database: Harmonizome dataset GeneRIF Biological Term Annotations
Set type: biological term
Association: gene-biological term associations from literature-supported statements describing functions of genes
Measurement: association by literature curation

Genes (298):
ABCA12, ACE, ACKR1, ACO2, ACVR1B, ACVR1C, ADAMTS13, ADAMTS9, ADRB2, AGO2, AHSP, AICDA, AIMP1, APMAP, APOB, AQP4, AR, ARHGEF12, ART4, ATM, ATP13A2, ATP6V1E1, B2M, B4GALT6, BACE1,
BAGE, BDNF, BRCA2, C1R, C1S, C9, CA9, CASTOR1, CBL, CBS, CCK, CCNC, CCR7, CD59, CDC7, CDH1, CDK6, CDKN2A, CECR2, CETP, CFTR, CHD5, CHEK2, CHMP6, CKM,
CLEC16A, CLEC4A, CLN3, CMTM1, CNR1, COL17A1, COMP, CPB2, CRELD2, CRYAA, CSF2RA, CSNK1G1, CSNK2B, CSTF2T, CTCFL, CTSD, CTSL, CXCL12, CXCL8, CXCR1, CXCR2, CXCR4, CYLD, CYP21A2, DAP,
DAZAP1, DDX11, DDX3X, DDX3Y, DEFB103A, DEFB103B, DEK, DFNA53, DGKE, DIPK1A, DKK4, DNAAF4, DPP10, DSG1, DSG3, EDA, EGFR, EN2, EPHA3, EPOR, ERBB2, ESR1, ESRRA, EVI5, EYS,
F12, F13A1, F8, FAAH, FABP4, FADS2, FAP, FAT4, FBN1, FGFRL1, FKBP10, FN1, FTO, G6PD, GAB1, GAB2, GABRA1, GABRB3, GANC, GFI1, GFPT1, GGCX, GLRA1, GMNN, GRHL2,
GRK1, H2AX, HARS1, HHEX, HIC1, HK1, HLA-B, HMGB1, HMGXB4, HOPX, HPSE2, HSD3B7, HTT, IDDM8, IFNA2, IFNAR1, IGF1R, IHH, IL23A, IL23R, IL2RA, IL6R, ITGB1, JAG1, KCNH2,
KRAS, KRT10, LAMC2, LIPE, LPIN2, LTO1, MAP3K13, MAPT, MCM2, MDM2, MED25, MEPE, MERTK, MGAM, MIR26A1, MIR26B, MKI67, MMP2, MPO, MRPL46, MST1, MUC1, MUC17, MUC5AC, MYH9,
MYO1A, MYO1E, NAGA, NAT9, NDUFAF4, NEIL1, NEK1, NFKB1, NFKBIZ, NHERF1, NIFK, NOS1, NSMCE3, NTRK3, NUAK2, NUP98, ODAPH, OTX1, P2RX1, P2RX7, PACRG, PDE4D, PDE6C, PDE7B, PF4,
PI4KA, PLAUR, PLXNA2, PLXNB1, PODXL, POLG, POLQ, PPARGC1A, PPIA, PPP2R2B, PRKN, PRPF31, PTBP1, PTGIR, PTPRD, PVALB, RAB18, RAB27B, RAB3C, RAC1, RAD21, RALBP1, RASGRP1, RB1, RET,
RGS12, RGSL1, RHD, ROGDI, RPE65, RPL5, RPTOR, RTN3, RTN4, RXFP2, S100A11, SATB1, SCHIP1, SEMA4F, SERPINE1, SFTPB, SIRT1, SLC12A5, SLC22A5, SLC24A4, SLC25A18, SLC2A9, SLC33A1, SLC34A2, SLC6A4,
SMOC1, SMOC2, SNCA, SOCS1, SOD3, SOX7, SPART, SPIB, SPP1, SSC4D, SSX2, SUGCT, SYNJ2, TBXA2R, TCF12, TCF4, TCIRG1, TF, TFRC, TMEM67, TMEM70, TMIE, TNF, TNFRSF11B, TNIP1,
TNXB, TP53, TP63, TPBG, TPO, TPRN, TRAK1, TRAPPC6A, TSHR, VKORC1, VPS25, VWF, WASF3, WDR1, WDR36, WNT10B, WWOX, XPO1, ZBTB7A, ZIC1, ZIC4, ZNF280D, ZNF296
